protein localization to mitotic spindle pole body
Nakaseomyces glabratus CBS 138, Gene Ontology annotations

A process in which a protein is transported to, or maintained in, a location within a mitotic spindle pole body.

Identifier: GO:1902440
Synonyms: protein localisation in mitotic spindle pole body; protein localisation to mitotic spindle pole body; protein localization in mitotic spindle pole body
Parent terms: is a protein localization to spindle pole body
Aspect: biological process
Evidence codes: IEA electronic annotation

Genes annotated directly (1):
- CAGL0I09064g: acts upstream of or within, IEA
